# mitochondrial complex IV deficiency nuclear type 6

Organism: Saccharomyces cerevisiae S288C
Source: Alliance of Genome Resources disease annotations
Evidence codes: IEA electronic annotation; ISS sequence or structural similarity

A COX deficiency, infantile mitochondrial myopathy that has material basis in compound heterozygous mutation in the COX15 gene on chromosome 10q24.

Associated genes (1):
- COX15 (Cox15p): implicated via orthology, IEA based on COX15 (Hsa) | implicated, ISS based on COX15 (Hsa) PMID:42001949

Identifier: DOID:0080358
Synonyms: CEMCOX2; COX15-RELATED CONDITION; fatal infantile cardioencephalomyopathy due to cytochrome c oxidase deficiency 2; MC4DN6
Parent terms: is a COX deficiency, infantile mitochondrial myopathy; is a autosomal recessive disease
